Gene list: Top 500 down genes for SARS-CoV-2 infection in Rhesus macaques at Group 2 dose in Bronchoalveolar Lavage at 10 DPI from GSE156701
Species: Homo sapiens
Database: Enrichr library COVID-19 Related Gene Sets 2021
Study: GSE156701
Set type: gene sets from coronavirus studies: infection signatures, host interactors and screen hits
Resource: https://maayanlab.cloud/covid19/

Genes (446):
STAG2, GRK5, KIF1A, RPS6KA5, SOCS2, NCR3, COX7A1, MALSU1, RYBP, POP1, MPHOSPH6, GTF2H5, PPM1N, ITPA, RAB5C, PIRT, SCGB2A1, CWC15, CEACAM4, THRB, ZRSR2, EDN1, USE1, EDNRA, AGBL3,
AMOTL1, MYL6, RPL22, UQCRQ, AKAP9, TMEM175, AIF1, ENPP4, CDK3, ABCA6, WIPF3, GSG1, CCDC170, ECI1, RAB13, IRAK3, BANF1, CCDC174, ZNF688, IER5, CLEC6A, SLC24A1, ALOX5AP, CHRNA9, RGS13,
RSRC2, ANP32A, NDUFA6, CFAP144, S100A7, GPAM, CMYA5, CACNB4, IL27, FGR, NDUFB7, ZIK1, AP1S2, LRRC43, HAL, DDX21, MORN1, VAMP8, RIIAD1, SNRPD2, ACOT13, QPRT, UPF2, APH1A, CHMP4B,
ARHGAP18, GCA, RBM34, TRAPPC5, C1RL, TBX3, UPF3B, CCDC178, SNX20, FCRL5, RBBP6, DYNLRB1, TMEM107, KCNN3, FAM161B, ZGLP1, ZNF589, MRPS5, PTPN1, CCDC39, MAPK10, MRPS21, CA2, SAP30, PGM5,
ACIN1, GMFG, TMEM255B, UPF3A, CETN2, ZNF292, PAPPA2, TRPM3, EGR2, DGAT2, CGGBP1, OTOA, STAC, PON1, AKAP7, TMC1, KIF21A, SOD1, B3GNT5, CLEC4E, U2AF2, TMEM121, ZNF823, KCNH1, RNASEK,
IGFALS, LST1, HSPE1, S100A8, PLEKHA4, EPC1, FFAR2, PBDC1, DPRX, CHCHD2, SPINK7, GYPC, POLR2F, TRIM44, HPD, DRC12, SYF2, CATSPER3, DDIT3, DPM3, CD163, CCIN, CCL24, SCG3, NOL7,
FAM151A, CAMP, ERP29, TP53I13, ADIPOR2, ITPKB, EMC4, NUPR1, FOXN2, FGD4, EBF3, GCSAML, JAG1, TMEM258, MAOB, GATAD2B, MOB3C, TNN, KRT40, UQCR10, IFT74, MRC1, CCDC122, MPHOSPH8, LSM6,
TSPO, LAMTOR2, CLK1, PIGZ, TSPAN1, WBP4, CNTLN, PNLDC1, SLFN11, RPS7, TBX10, IFI27L2, ALOX12B, TRIL, MTCP1, MTHFS, PODXL2, TRAPPC6A, XPA, RNASE2, TTC36, SAFB, SAT2, CCL18, GLIPR2,
ADORA1, COX6A1, TCL1A, HNRNPA0, MRPL53, FIS1, TNNI2, JUN, NUDT18, ERH, SMIM10, CD1D, PYCARD, SPA17, DTX3L, SEC62, CRCT1, FAM177A1, LTBP1, PFDN5, CRYBG3, CARD16, SHOC2, ATXN1, AWAT2,
CPT1B, TOMM34, RASSF9, CHCHD5, CLHC1, ETS2, LTA4H, KAZN, ARL13B, GPR82, NDUFB1, USHBP1, ZNF658, DRC11, GCHFR, NSRP1, FILIP1, ANKRD55, CCDC181, FAM171B, USP7, NKTR, BLOC1S1, MAFG, HRH1,
GPR162, KLF6, MGST3, MC3R, MAP3K19, CARD9, ARL6IP4, NCALD, AVP, NAA16, IL17RD, ECSIT, SERPINI1, PRDX5, C4BPB, BEST1, EMILIN2, PET100, ENPP1, PPDPF, EIF1B, TMEM91, WFDC3, INHBA, CFAP210,
MBLAC1, TMEM256, S100A4, MED11, BATF3, ZC3H13, SCGB1D4, UBXN1, FABP4, ZBED11, ALDH3B2, PLAUR, CCDC125, POLR2I, EMG1, DCAF7, HYPK, MRPL23, TNFRSF9, PPFIA4, FOLR3, CCDC148, TMEM120A, FFAR4, AR,
TMEM170B, ZFTRAF1, GSTK1, SLC25A19, HPGDS, INHBB, SCAND1, RNMT, FCER1G, BAIAP2L2, SLC6A16, TTC1, YRDC, PFAS, OXT, CISH, SEC14L3, BIRC7, PTTG1IP, CLEC5A, DLC1, CDH23, CD164L2, EML4, RTN3,
U2SURP, IL17D, BEST2, PRAM1, PTPRT, CD1E, PTGS1, FRG1, NDUFC1, COX17, ZBED5, SVIL, HSPA6, MGST2, EXOSC4, JOSD1, ACADL, FAIM, CBLN4, TRHDE, OR2A5, CYYR1, RPF1, PDCD5, SYCE3,
HBEGF, OFD1, PROC, CNPY3, PAK3, MSRB3, PTPRO, PLAC8, PPIG, LTB4R, KIAA0825, FGFR4, ZNF865, RPAP3, MATN2, CISD3, USH2A, CD1B, IGIP, SNX12, MRPL33, CBX1, LAIR2, MT1E, DNAH9,
RIMBP2, STARD9, APOC2, ZNF583, TXN, DYDC2, ANKRD37, AIM2, CCL15, ACE2, ANXA6, KPNB1, RAMP1, CABLES1, HOXB6, MAK16, SSPN, PFDN2, CIB3, LY86, FAU, GADD45GIP1, CDC5L, ARL4D, CIB1,
LIN7B, PGBD1, UBL5, COX7A2, ANAPC11, NDUFA2, LSM7, TEX9, RSPH4A, FBXO16, PTGDS, HMGN3, SERF2, AGT, NUDT1, TRMT112, CDC42, CRNN, AK9, NUDT16, TOMM7, CLEC4D, COPRS, SNAI1, DNLZ,
MORN3, TMED9, NPHP1, ATP2B1, CCL17, SLC25A30, PRSS12, FAM9C, MORN5, CLEC4A, CNFN, INPPL1, RGCC, CEBPZ, STMND1, CSRP2, TBL1X, ZNF197, MNS1, RETN, ACYP1
